Organism: Mus musculus
Source: Alliance of Genome Resources disease annotations
Evidence codes: IEA electronic annotation; TAS traceable author statement

Associated genes (1):
- Fa2h (fatty acid 2-hydroxylase): implicated, TAS (Fa2h<tm1.1Hama>) PMID:21491498 | implicated via orthology, IEA based on FA2H (Hsa), Fa2h (Dme)

Disease: hereditary spastic paraplegia 35
A hereditary spastic paraplegia that has material basis in mutation in the FA2H gene on chromosome 16q23.1.
Identifier: DOID:0110786
Synonyms: autosomal recessive spastic paraplegia 35; autosomal recessive spastic paraplegia 35, with or without neurodegeneration; autosomal recessive spastic paraplegia type 35; dysmyelinating leukodystrophy and spastic paraparesis; dysmyelinating leukodystrophy and spastic paraparesis with or without dystonia; FA2H-RELATED CONDITION
Parent terms: is a autosomal recessive disease; is a hereditary spastic paraplegia
